DANTROLENE SODIUM
Homo sapiens, DSigDB

Evidence: approved drug, PubChem bioassay activity

Targets (5):
- HCRTR1 (hypocretin receptor 1)
- MAPT (microtubule associated protein tau): Potency 10.0 uM
- RYR1 (ryanodine receptor 1)
- RYR3 (ryanodine receptor 3)
- SLC5A7 (solute carrier family 5 member 7)
